# PMC3131135__F1

Organism: Homo sapiens
Source: Harmonizome dataset PFOCR Pathway Figure Associations 2024
Set type: pathway
Association: protein-pathway associations extracted from figures in published literature
Measurement: association by literature curation

Viral myocarditis: potential defense mechanisms within the cardiomyocyte against virus infection (Pathway Figure Optical Character Recognition, )

Genes (14):
TRAF6, TRAF3, TLR2, TLR4, TLR7, IRAK4, TLR9, IRF3, MYD88, IRF7, IRAK2, TLR8, IRAK1, TLR3

Study: PMC3131135
Link: https://pfocr.wikipathways.org/figures/PMC3131135__F1.html
